aromatic amino acid transport (GO:0015801)
Homo sapiens, miEAA, GO Annotations indirect mature

microRNAs (58):
hsa-miR-6720-3p, hsa-miR-3529-5p, hsa-miR-2115-5p, hsa-miR-7151-3p, hsa-miR-6879-3p, hsa-miR-1825, hsa-miR-509-5p, hsa-miR-3135b, hsa-miR-6504-3p, hsa-miR-4643, hsa-miR-6890-3p, hsa-miR-4438, hsa-miR-379-5p, hsa-miR-1304-3p, hsa-miR-21-5p, hsa-miR-4418, hsa-miR-504-3p, hsa-miR-145-5p, hsa-miR-1250-3p, hsa-miR-143-5p, hsa-miR-6807-5p, hsa-miR-6758-3p, hsa-miR-3190-5p, hsa-miR-5698, hsa-miR-3652,
hsa-miR-590-3p, hsa-miR-122-5p, hsa-miR-509-3-5p, hsa-miR-199b-5p, hsa-miR-3149, hsa-miR-548s, hsa-miR-3166, hsa-miR-153-5p, hsa-miR-6832-5p, hsa-miR-6722-5p, hsa-miR-4771, hsa-miR-4430, hsa-miR-624-3p, hsa-miR-942-3p, hsa-miR-499b-5p, hsa-miR-500b-3p, hsa-miR-6746-3p, hsa-miR-199a-5p, hsa-miR-4772-3p, hsa-miR-5693, hsa-miR-4650-3p, hsa-miR-1281, hsa-miR-3158-5p, hsa-miR-140-3p, hsa-miR-3674,
hsa-miR-5195-3p, hsa-miR-1273h-3p, hsa-miR-6499-3p, hsa-miR-3926, hsa-miR-4537, hsa-miR-4717-3p, hsa-miR-4451, hsa-miR-4428
